negative regulation of protein ubiquitination
Bos taurus, Gene Ontology annotations

Any process that stops, prevents, or reduces the frequency, rate or extent of the addition of ubiquitin groups to a protein.

Identifier: GO:0031397
Synonyms: down regulation of protein ubiquitination; down-regulation of protein ubiquitination; downregulation of protein ubiquitination
Parent terms: is a regulation of protein ubiquitination; is a negative regulation of protein modification by small protein conjugation or removal
Regulates: negatively regulates protein ubiquitination
Child terms with annotated genes: negative regulation of ubiquitin-protein transferase activity (1); negative regulation of protein polyubiquitination (5); negative regulation of protein autoubiquitination (1)
Aspect: biological process
Evidence codes: IBA biological aspect of ancestor; IEA electronic annotation; ISS sequence or structural similarity

Genes annotated directly (10):
- BAG5 (BAG cochaperone 5): involved in, IBA; IEA
- ISG15 (ISG15 ubiquitin like modifier): involved in, ISS; IEA
- N4BP1 (NEDD4 binding protein 1): involved in, IBA; IEA
- NXN (nucleoredoxin): involved in, ISS; IBA; IEA
- PRKCG (protein kinase C gamma): involved in, IEA; ISS
- SPRY2 (sprouty RTK signaling antagonist 2): involved in, ISS; IEA
- SVBP (small vasohibin binding protein): involved in, IBA
- UBXN1 (UBX domain protein 1): involved in, ISS; IBA; IEA
- UFL1 (UFM1 specific ligase 1): involved in, IEA; ISS
- USP4 (ubiquitin specific peptidase 4): involved in, ISS; IEA

Genes annotated directly: involved in, IEA (18):
ADGRB1, AKT1, BAG2, CAMLG, CEP78, CRY1, GTPBP4, HDAC8, IVNS1ABP, MINAR1, OGT, PARK7, PRKCE, PRMT3, SENP2, SPOPL, TNFAIP3, WNK1

Genes annotated directly: involved in, ISS (6):
- VPS28 (VPS28 subunit of ESCRT-I)
- LOC767968 (brain expressed X-linked 2)
- CDK1 (cyclin dependent kinase 1)
- BEX3 (brain expressed X-linked 3)
- CHP1 (calcineurin like EF-hand protein 1)
- SIRT7 (sirtuin 7)

Further genes annotated to more specific terms (7):
- CEP63 (centrosomal protein 63)
- GPS2 (G protein pathway suppressor 2)
- MAD2L2 (mitotic arrest deficient 2 like 2)
- MARCHF7 (membrane associated ring-CH-type finger 7)
- PARP10 (poly(ADP-ribose) polymerase family member 10)
- PPIA (peptidylprolyl isomerase A)
- TTC36 (tetratricopeptide repeat domain 36)
